# Anonychia

Organism: Homo sapiens
Source: Human Phenotype Ontology gene annotations

Aplasia of the nail.

Genes with this phenotype in their diseases (33):
- ACTG2 (actin gamma 2, smooth muscle): Familial visceral myopathy (ORPHA:2604, occasional)
- LAMB3 (laminin subunit beta 3): Severe generalized junctional epidermolysis bullosa (ORPHA:79404, frequent); Intermediate generalized junctional epidermolysis bullosa (ORPHA:79402, frequent)
- FIG4 (FIG4 phosphoinositide 5-phosphatase): Yunis-Varon syndrome (OMIM:216340, 1/2)
- RSPO4 (R-spondin 4): nonsyndromic congenital nail disorder 4 (OMIM:206800, 4/4)
- GRHL2 (grainyhead like transcription factor 2): nail and teeth abnormalities-marginal palmoplantar keratoderma-oral hyperpigmentation syndrome (OMIM:616029)
- ATP6V1B2 (ATPase H+ transporting V1 subunit B2): Zimmermann-Laband syndrome 2 (OMIM:616455, 2/2)
- LMX1B (LIM homeobox transcription factor 1 beta): nail-patella syndrome (OMIM:161200)
- RBBP8 (RB binding protein 8, endonuclease): Jawad syndrome (OMIM:251255, 7/7)
- MMP1 (matrix metallopeptidase 1): Autosomal recessive generalized dystrophic epidermolysis bullosa, severe form (ORPHA:79408, frequent)
- WNT7A (Wnt family member 7A): phocomelia, Schinzel type (OMIM:276820); Santos syndrome (OMIM:613005)
- ROR2 (ROR family WNT receptor 2): brachydactyly type B1 (OMIM:113000)
- PORCN (porcupine O-acyltransferase): Focal dermal hypoplasia (ORPHA:2092, occasional)
- PLEC (plectin): junctional epidermolysis bullosa with pyloric atresia (OMIM:226730)
- LAMA3 (laminin subunit alpha 3): Severe generalized junctional epidermolysis bullosa (ORPHA:79404, frequent); Intermediate generalized junctional epidermolysis bullosa (ORPHA:79402, frequent)
- TBC1D24 (TBC1 domain family member 24): DOORS syndrome (OMIM:220500)
- RIPK4 (receptor interacting serine/threonine kinase 4): Bartsocas-Papas syndrome 1 (OMIM:263650)
- SLC25A24 (solute carrier family 25 member 24): Fontaine progeroid syndrome (OMIM:612289, very rare)
- NOG (noggin): multiple synostoses syndrome 1 (OMIM:186500)
- HOXA13 (homeobox A13): hand-foot-genital syndrome (OMIM:140000, 2/2)
- LAMC2 (laminin subunit gamma 2): Severe generalized junctional epidermolysis bullosa (ORPHA:79404, frequent); Intermediate generalized junctional epidermolysis bullosa (ORPHA:79402, frequent)
- KCNH1 (potassium voltage-gated channel subfamily H member 1): Zimmermann-Laband syndrome 1 (OMIM:135500, 3/5)
- ARID1B (AT-rich interaction domain 1B): Coffin-Siris syndrome 1 (OMIM:135900)
- ATP2A2 (ATPase sarcoplasmic/endoplasmic reticulum Ca2+ transporting 2): Acrokeratosis verruciformis of Hopf (ORPHA:79151, occasional)
- LRP4 (LDL receptor related protein 4): Cenani-Lenz syndactyly syndrome (OMIM:212780, 11/12)
- ZBTB20 (zinc finger and BTB domain containing 20): Intellectual disability-cataracts-calcified pinnae-myopathy syndrome (ORPHA:3042, frequent)
- COL7A1 (collagen type VII alpha 1 chain): Autosomal recessive generalized dystrophic epidermolysis bullosa, severe form (ORPHA:79408, frequent); Recessive dystrophic epidermolysis bullosa inversa (ORPHA:79409, frequent); Autosomal recessive generalized dystrophic epidermolysis bullosa, intermediate form (ORPHA:89842, occasional); 2 more
- GJB6 (gap junction protein beta 6): Hidrotic ectodermal dysplasia (ORPHA:189, occasional)
- WNT10A (Wnt family member 10A): odonto-onycho-dermal dysplasia (OMIM:257980)
- DSP (desmoplakin): lethal acantholytic epidermolysis bullosa (OMIM:609638, 1/1)
- TP63 (tumor protein p63): ankyloblepharon-ectodermal defects-cleft lip/palate syndrome (OMIM:106260)
- COL17A1 (collagen type XVII alpha 1 chain): Late-onset junctional epidermolysis bullosa (ORPHA:79406, frequent); Intermediate generalized junctional epidermolysis bullosa (ORPHA:79402, frequent)
- ITGA6 (integrin subunit alpha 6): junctional epidermolysis bullosa with pyloric atresia (OMIM:226730)
- ITGB4 (integrin subunit beta 4): junctional epidermolysis bullosa with pyloric atresia (OMIM:226730); Intermediate generalized junctional epidermolysis bullosa (ORPHA:79402, frequent)

Further genes annotated to more specific terms (39):
APC, ARHGAP31, ARID1A, ARX, BCR, CACNA1E, CASK, CDKL5, CRKL, DLL4, DMXL2, DOCK6, EOGT, ERI1, GNAO1, GPC4, GRIN1, GRM7, JUP, KCNA1, KCNN3, KRT14, KRT5, LGI1, MAPK1,
NEUROD2, NOTCH1, PIGF, PIGP, PIGQ, PNKP, RBPJ, RHOBTB2, SCN1B, SCN2A, SIK1, SLC25A22, SLC32A1, TRIM8

Identifier: HP:0001798
Synonyms: Absent nails; Aplastic nails
Parent terms: is a Aplasia/Hypoplasia of the nails
Child terms with annotated genes: Absent toenail (20); Absent fingernail (43)
